Organism: Homo sapiens
Source: Enrichr library PanglaoDB Augmented 2021
Set type: marker genes of a cell type
Resource: https://panglaodb.se/

Genes (106):
- AREG (amphiregulin)
- CCL4 (C-C motif chemokine ligand 4)
- CCL5 (C-C motif chemokine ligand 5)
- CCR7 (C-C motif chemokine receptor 7)
- CD2 (CD2 molecule)
- CD244 (CD244 molecule)
- CD247 (CD247 molecule)
- CD28 (CD28 molecule)
- CD3D (CD3 delta subunit of T-cell receptor complex)
- CD3E (CD3 epsilon subunit of T-cell receptor complex)
- CD40LG (CD40 ligand)
- CD48 (CD48 molecule)
- CD5 (CD5 molecule)
- CD52 (CD52 molecule)
- CD7 (CD7 molecule)
- CD8A (CD8 subunit alpha)
- CD8B (CD8 subunit beta)
- CD96 (CD96 molecule)
- CST7 (cystatin F)
- CTSW (cathepsin W)
- CXCR3 (C-X-C motif chemokine receptor 3)
- CYTIP (cytohesin 1 interacting protein)
- DOK2 (docking protein 2)
- FASLG (Fas ligand)
- FCRL6 (Fc receptor like 6)
- GBP5 (guanylate binding protein 5)
- GIMAP7 (GTPase, IMAP family member 7)
- GNLY (granulysin)
- GPR171 (G protein-coupled receptor 171)
- GRAP2 (GRB2 related adaptor protein 2)
- GZMA (granzyme A)
- GZMB (granzyme B)
- GZMH (granzyme H)
- GZMK (granzyme K)
- GZMM (granzyme M)
- HCST (hematopoietic cell signal transducer)
- ICOS (inducible T cell costimulator)
- IFNG (interferon gamma)
- IGFBP1 (insulin like growth factor binding protein 1)
- IGHV1OR15-1 (immunoglobulin heavy variable 1/OR15-1 (non-functional))
- IL18RAP (interleukin 18 receptor accessory protein)
- IL2RB (interleukin 2 receptor subunit beta)
- IL2RG (interleukin 2 receptor subunit gamma)
- IL32 (interleukin 32)
- JAML (junction adhesion molecule like)
- KIR3DL2 (killer cell immunoglobulin like receptor, three Ig domains and long cytoplasmic tail 2)
- KLRB1 (killer cell lectin like receptor B1)
- KLRC1 (killer cell lectin like receptor C1)
- KLRC4-KLRK1 (KLRC4-KLRK1 readthrough)
- KLRF1 (killer cell lectin like receptor F1)
- KLRK1 (killer cell lectin like receptor K1)
- LCK (LCK proto-oncogene, Src family tyrosine kinase)
- LTB (lymphotoxin beta)
- NCR3 (natural cytotoxicity triggering receptor 3)
- NKG7 (natural killer cell granule protein 7)
- P2RY10 (P2Y receptor family member 10)
- PRF1 (perforin 1)
- PRL (prolactin)
- PTPRCAP (protein tyrosine phosphatase receptor type C associated protein)
- PYHIN1 (pyrin and HIN domain family member 1)
- S1PR4 (sphingosine-1-phosphate receptor 4)
- SELL (selectin L)
- SH2D1A (SH2 domain containing 1A)
- SIRPG (signal regulatory protein gamma)
- SKAP1 (src kinase associated phosphoprotein 1)
- SLAMF1 (signaling lymphocytic activation molecule family member 1)
- SLAMF6 (SLAM family member 6)
- TBX21 (T-box transcription factor 21)
- TIGIT (T cell immunoreceptor with Ig and ITIM domains)
- TNFSF8 (TNF superfamily member 8)
- TRAC (T cell receptor alpha constant)
- TRAT1 (T cell receptor associated transmembrane adaptor 1)
- TRAV12-2 (T cell receptor alpha variable 12-2)
- TRAV12-3 (T cell receptor alpha variable 12-3)
- TRAV13-1 (T cell receptor alpha variable 13-1)
- TRAV13-2 (T cell receptor alpha variable 13-2)
- TRAV14DV4 (T cell receptor alpha variable 14/delta variable 4)
- TRAV17 (T cell receptor alpha variable 17)
- TRAV21 (T cell receptor alpha variable 21)
- TRAV4 (T cell receptor alpha variable 4)
- TRAV8-6 (T cell receptor alpha variable 8-6)
- TRBC1 (T cell receptor beta constant 1)
- TRBC2 (T cell receptor beta constant 2)
- TRBV19 (T cell receptor beta variable 19)
- TRBV2 (T cell receptor beta variable 2)
- TRBV20-1 (T cell receptor beta variable 20-1)
- TRBV27 (T cell receptor beta variable 27)
- TRBV29-1 (T cell receptor beta variable 29-1)
- TRBV3-1 (T cell receptor beta variable 3-1)
- TRBV4-1 (T cell receptor beta variable 4-1)
- TRBV5-1 (T cell receptor beta variable 5-1)
- TRBV5-4 (T cell receptor beta variable 5-4)
- TRBV6-2 (T cell receptor beta variable 6-2)
- TRBV6-5 (T cell receptor beta variable 6-5)
- TRBV7-2 (T cell receptor beta variable 7-2)
- TRBV7-9 (T cell receptor beta variable 7-9)
- TRBV9 (T cell receptor beta variable 9)
- TRDC (T cell receptor delta constant)
- TRDV1 (T cell receptor delta variable 1)
- TRGC2 (T cell receptor gamma constant 2)
- TRGV10 (T cell receptor gamma variable 10 (non-functional))
- UBASH3A (ubiquitin associated and SH3 domain containing A)
- XCL1 (X-C motif chemokine ligand 1)
- XCL2 (X-C motif chemokine ligand 2)
- ZAP70 (zeta chain of T cell receptor associated protein kinase 70)
- ZNF683 (zinc finger protein 683)

Gene list: Decidual Cells
